Organism: Mus musculus
Source: miEAA, GO Annotations indirect mature

microRNAs (23):
- mmu-miR-1192
- mmu-miR-17-5p
- mmu-miR-194-5p
- mmu-miR-1b-5p
- mmu-miR-297b-3p
- mmu-miR-329-3p
- mmu-miR-362-3p
- mmu-miR-466a-3p
- mmu-miR-466b-3p
- mmu-miR-466c-3p
- mmu-miR-466d-3p
- mmu-miR-466e-3p
- mmu-miR-466f-3p
- mmu-miR-466i-3p
- mmu-miR-466l-3p
- mmu-miR-466m-3p
- mmu-miR-466o-3p
- mmu-miR-466p-3p
- mmu-miR-467g
- mmu-miR-495-3p
- mmu-miR-5108
- mmu-miR-590-3p
- mmu-miR-802-5p

microRNA set: pi-body (GO:0071546)
